Gene list: ABI3BP
Species: Homo sapiens
Database: Harmonizome dataset Pathway Commons Protein-Protein Interactions
Description: ABI family, member 3 (NESH) binding protein.  (NCBI Entrez Gene Database, 25890)
Link: http://www.ncbi.nlm.nih.gov/gene/25890
Set type: interacting protein
Association: protein-protein associations from low-throughput or high-throughput protein-protein interaction data
Measurement: association by data aggregation

Genes (8):
ABI3, CBX1, FZD5, GOT1, GRB2, GRK5, MBNL1, MYC
